anion transport (GO:0006820)
Caenorhabditis elegans, WormEnrichr library GO Biological Process 2018

Set type: genes annotated to a Gene Ontology biological process

Genes (18):
- B0285.6 (putative transporter B0285.6)
- cima-1 (Major facilitator superfamily (MFS) profile domain-containing protein)
- eat-4 (Major facilitator superfamily (MFS) profile domain-containing protein;putative vesicular glutamate transporter eat-4)
- nac-1 (Sodium-dependent low-affinity dicarboxylate transporter 1)
- nac-2 (Sodium-dependent high-affinity dicarboxylate transporter 2)
- nac-3 (Sodium-dependent high-affinity dicarboxylate transporter 3)
- slc-17.1 (Sialin)
- slc-17.2 (putative transporter slc-17.2)
- slc-17.3 (putative transporter slc-17.3)
- slc-17.4 (Major facilitator superfamily (MFS) profile domain-containing protein)
- slc-17.5 (Major facilitator superfamily (MFS) profile domain-containing protein)
- slc-17.6 (MFS domain-containing protein;Major facilitator superfamily (MFS) profile domain-containing protein)
- slc-17.7 (Major facilitator superfamily (MFS) profile domain-containing protein)
- slc-17.8 (Major facilitator superfamily (MFS) profile domain-containing protein)
- slc-17.9 (Major facilitator superfamily (MFS) profile domain-containing protein)
- vglu-2 (Major facilitator superfamily (MFS) profile domain-containing protein)
- vglu-3 (putative vesicular glutamate transporter vglu-3)
- vnut-1 (Major facilitator superfamily (MFS) profile domain-containing protein)
